Organism: Rattus norvegicus
Source: Rat Genome Database disease ontology annotations
Evidence codes: IMP mutant phenotype; ISO sequence orthology

Genes annotated directly (2):
- Ptafr (platelet-activating factor receptor): treatment, IMP PMID:2165204
- Serping1 (serpin family G member 1): treatment, ISO PMID:9377162

Further genes annotated to more specific terms (1):
Mb

Disease: Traumatic Shock
Shock produced as a result of trauma.
Identifier: DOID:9000728
Parent terms: is a Wounds and Injuries; is a Shock
Child terms with annotated genes: Crush Syndrome (1)
